# Leukotriene Effect on Vascular Endothelial Cell Response

Organism: Homo sapiens
Source: Enrichr library Elsevier Pathway Collection
Set type: genes taking part in a curated pathway
Resource: http://www.transgene.ru/disease-pathways/

Genes (34):
- SELE (selectin E)
- NR4A1 (nuclear receptor subfamily 4 group A member 1)
- CXCL8 (C-X-C motif chemokine ligand 8)
- MAP3K1 (mitogen-activated protein kinase kinase kinase 1)
- MAP2K3 (mitogen-activated protein kinase kinase 3)
- TNF (tumor necrosis factor)
- TJP1 (tight junction protein 1)
- MAPK14 (mitogen-activated protein kinase 14)
- RHOA (ras homolog family member A)
- TNFRSF1A (TNF receptor superfamily member 1A)
- CDH1 (cadherin 1)
- TRAF2 (TNF receptor associated factor 2)
- MAP2K6 (mitogen-activated protein kinase kinase 6)
- CREB1 (cAMP responsive element binding protein 1)
- PLCB1 (phospholipase C beta 1)
- SP1 (Sp1 transcription factor)
- TRADD (TNFRSF1A associated via death domain)
- NFKBIA (NFKB inhibitor alpha)
- MAP3K5 (mitogen-activated protein kinase kinase kinase 5)
- IQGAP1 (IQ motif containing GTPase activating protein 1)
- MAP3K14 (mitogen-activated protein kinase kinase kinase 14)
- ITPR1 (inositol 1,4,5-trisphosphate receptor type 1)
- CYSLTR1 (cysteinyl leukotriene receptor 1)
- VCAM1 (vascular cell adhesion molecule 1)
- EGR1 (early growth response 1)
- TNFRSF1B (TNF receptor superfamily member 1B)
- CYSLTR2 (cysteinyl leukotriene receptor 2)
- OCLN (occludin)
- RASGRF1 (Ras protein specific guanine nucleotide releasing factor 1)
- CTNNA1 (catenin alpha 1)
- GJA1 (gap junction protein alpha 1)
- CTNNB1 (catenin beta 1)
- ROCK1 (Rho associated coiled-coil containing protein kinase 1)
- ADAMTS1 (ADAM metallopeptidase with thrombospondin type 1 motif 1)
